microRNA set: embryonic heart tube elongation (GO:0036306)
Species: Mus musculus
Database: miEAA, GO Annotations indirect mature

microRNAs (11):
- mmu-miR-709
- mmu-miR-5135
- mmu-miR-298-5p
- mmu-miR-1199-5p
- mmu-miR-466i-3p
- mmu-miR-362-3p
- mmu-miR-329-3p
- mmu-miR-3089-5p
- mmu-miR-466f-3p
- mmu-miR-1195
- mmu-miR-335-3p
